Organism: Homo sapiens
Source: DisGeNET, all sources
Class: Mental or Behavioral Dysfunction

Score below 0.1, mostly text-mined (12):
ESR1, SLC6A4, BDNF, HTR1A, ESR2, MAOA, PRB1, TSPAN31, TFAP2B, TPH1, MTF2, NANS

Disease: Premenstrual Dysphoric Disorder
UMLS: C0520676
